inflammatory response to antigenic stimulus
Bos taurus, Gene Ontology annotations

An inflammatory response to an antigenic stimulus, which can be include any number of T cell or B cell epitopes.

Identifier: GO:0002437
Parent terms: is a inflammatory response; is a immune response
Child terms with annotated genes: acute inflammatory response to antigenic stimulus (7)
Aspect: biological process
Evidence codes: IEA electronic annotation; ISS sequence or structural similarity

Genes annotated directly (2):
- HMGB2 (high mobility group box 2): involved in, ISS; IEA
- PNMA1 (PNMA family member 1): involved in, ISS

Further genes annotated to more specific terms (7):
FCGR3A CD6 FCGR1A ORM1 FCGR2B NPFF FCGR2A
